Organism: Schizosaccharomyces pombe
Source: PomBase single-locus phenotype annotations

Genes whose perturbation gives this phenotype (1):
- klp3 (kinesin-like protein Klp3): klp3delta (deletion, microscopy) PMID:10641037

Further genes annotated to more specific terms (2):
pps1 scs2

Phenotype: normal endoplasmic reticulum localization
A cellular process phenotype observed in the vegetative growth phase of the life cycle in which Endoplasmic Reticulum localization is normal.
Identifier: FYPO:0007915
Parent terms: is a normal organelle localization
Child terms with annotated genes: normal plasma membrane-ER tethering (2)
